MINK1
Homo sapiens, Harmonizome dataset NURSA Protein-Protein Interactions

misshapen-like kinase 1. This gene encodes a serine/threonine kinase belonging to the germinal center kinase (GCK) family. The protein is structurally similar to the kinases that are related to NIK and may belong to a distinct subfamily of NIK-related kinases within the GCK family. Studies of the mouse homolog indicate an up-regulation of expression in the course of postnatal mouse cerebral development and activation of the cJun N-terminal kinase (JNK) and the p38 pathways. Alternative splicing occurs at this locus and four transcript variants encoding distinct isoforms have been identified. [provided by RefSeq, Jul 2008] (NCBI Entrez Gene Database, 50488)

Link: http://www.ncbi.nlm.nih.gov/gene/50488
Set type: interacting protein
Association: protein-protein associations by co-occurrence of proteins in complexes recovered using IP-MS
Measurement: protein complex by immuno-precipitation followed by mass spectrometry

Genes (5):
NKAIN3, UBQLN4, TCEA1, IFT172, ARMC3
